Organism: Homo sapiens
Source: Enrichr library Rare Diseases GeneRIF ARCHS4 Predictions
Set type: genes associated with a disease
Resource: https://www.ncbi.nlm.nih.gov/gene/about-generif

Genes (200):
ABL1 ACIN1 ACTN4 AHCY AKT1S1 ALYREF ANAPC1 ANKRD52 AP3D1 ARHGAP11A ATAD3A ATXN2L BAG6 BLTP2 CAD CARM1 CCAR2 CCNA2 CDC20 CDC25A CDCA5 CHD4 CHERP CLUH CMTR1
CNOT1 CNOT3 DAZAP1 DCAF15 DDB1 DDX11 DDX21 DDX54 DHX37 DHX9 E2F1 EEF2 EIF3B EIF3C EIF4G1 EIF5A ERF ESPL1 ETF1 FBXL19 FLII FOXM1 FUS GANAB GATAD2A
GCN1 GTF3C1 H2AX HASPIN HCFC1 HDGF HDLBP HEATR1 HIRA HNRNPA3 HNRNPAB HNRNPF HNRNPL HNRNPM HNRNPU HNRNPUL1 HUWE1 ICMT ILF3 INCENP INTS1 IPO4 IPO5 IPO7 IQGAP3
IRAK1 KDM5C KHSRP KIF20A KIF2C KIFC1 KPNB1 LARP1 LMNB1 LMNB2 LONP1 LRRC59 MAZ MCM2 MCM3 MCM4 MCM5 MCM7 MKI67 MOGS MTA2 MYBBP1A MYBL2 NACC1 NCAPD2
NCAPD3 NCAPG2 NELFB NOC2L NOP14 NOP9 NPLOC4 NSUN2 NUP153 NUP188 NUP205 NUP210 PA2G4 PABPC4 PARP1 PES1 PFAS PHF19 PHRF1 PIEZO1 PIP5K1A PKM PLK1 POLD1 POLE
POLR2A POM121 PPM1G PPP5C PPP6R1 PRC1 PRKDC PRPF19 PRPF8 PRRC2A PSMD3 PTBP1 RAB35 RACGAP1 RAD23B RANGAP1 RAVER1 RCC1 RCC2 RFWD3 RRP1B SART1 SCAF1 SEC61A1 SENP3
SEPTIN9 SERBP1 SETD1A SF3A2 SF3B3 SLC1A5 SLC4A2 SLC7A1 SMARCD1 SMC4 SMG5 SMPD4 SNRNP200 SPAG5 SPINDOC SRCAP SRRT SRSF1 SSRP1 STIP1 STRN4 SUPT6H SYMPK SYNCRIP SZRD1
TACC3 TAF15 TCF19 TCF3 TFDP1 THOP1 TICRR TKT TPX2 TRAF7 TRIM28 TRRAP U2AF2 UBE2S UBE3C UBTF UPF1 VARS1 VCP WDR5 XPO1 XPOT YBX1 ZDHHC5 ZNF598

Gene set: Progeria
